# von Willebrand's disease 1

Organism: Rattus norvegicus
Source: Alliance of Genome Resources disease annotations
Evidence codes: IEA electronic annotation

A von Willebrand's disease characterized by quantitative partial deficiency of circulating VWF that has material basis in heterozygous mutation in the VWF gene on chromosome 12p13.

Associated genes (4):
- Itga2 (integrin subunit alpha 2): implicated via orthology, IEA based on ITGA2 (Hsa)
- Plat (plasminogen activator, tissue type): implicated via orthology, IEA based on PLAT (Hsa)
- Vwf (von Willebrand factor): marker via orthology, IEA based on VWF (Hsa)
- Itga2b (integrin subunit alpha 2b): implicated via orthology, IEA based on ITGA2B (Hsa)

Identifier: DOID:0060573
Synonyms: von Willebrand disease I; von Willebrand disease type 1; von Willebrand disease type I; VWD1; VWD, TYPE 1
Parent terms: is a von Willebrand's disease
